tRNA seleno-modification
Escherichia coli K-12, Gene Ontology annotations

The substitution of a selenium atom for a sulfur atom in a ribonucleotide in a tRNA molecule.

Identifier: GO:0070329
Synonyms: tRNA base modification to selenouridine
Parent terms: is a selenium compound metabolic process; is a tRNA modification
Aspect: biological process
Evidence codes: IMP mutant phenotype

Genes annotated directly (2):
- selD (selenide, water dikinase): acts upstream of or within, IMP PMID:2405383; IMP PMID:2962989
- selU (tRNA 2-selenouridine synthase): acts upstream of or within, IMP PMID:14594807
